Set: QPCTL
Species: Homo sapiens
Database: Harmonizome dataset Pathway Commons Protein-Protein Interactions
Description: glutaminyl-peptide cyclotransferase-like.  (NCBI Entrez Gene Database, 54814)
Link: http://www.ncbi.nlm.nih.gov/gene/54814
Set type: interacting protein
Association: protein-protein associations from low-throughput or high-throughput protein-protein interaction data
Measurement: association by data aggregation

Genes (473):
EIF4B, FZR1, ATP6V1D, MRGBP, PGAM5, RPSA, ARID5B, PABPC4, IGF2BP2, ABCA9, MAP1A, IPO8, DBT, CPSF2, RPL26L1, RPS15, ONECUT1, NPTX2, ABRA, NFIL3, AKAP8, TF, GTF3C4, DNAJB12, ZFHX3,
RIMS2, MRPL53, HCFC2, ZNF586, ATP5ME, PRR11, USP36, CNTN5, NAIP, IL16, PABPC1, KLHL29, FHL2, PCBP2, ST6GALNAC6, SMYD4, OBSCN, PRPF31, WIPF1, SUCLG1, TPP1, YWHAE, HADHB, CROCC, MAX,
PHLDB2, ZNF106, RPS9, XKRX, ECSIT, RUNX1, ACACA, SLC25A3, AHNAK2, EIF3L, HSP90AB1, RBPJ, HK1, TUBB3, DDX17, RPS2, TAB1, EIF3J, ETV6, PGD, KANK2, ABCB1, TUBB, DNAH8, ADIPOR1,
NCOR1, RRP1B, CLNS1A, TDG, SMTN, RPL23, RFX7, SPTBN1, DDX51, NCOR2, PRDX1, TRRAP, DNAJB11, DENND6B, ABCA1, FLNA, CNOT4, TUBB6, SRP9, FAF2, PPIP5K2, ZNF703, ARF4, NDUFAF3, PTBP1,
OPHN1, SACS, PRPSAP2, XYLT1, SQOR, TNS2, AGK, CCT3, CAVIN3, TRAP1, FN1, ZBTB40, HSD17B4, TMEM131L, RUNX2, H1-1, HOXB5, ATP5MF, FOSL1, SERPINH1, TUBA4A, TCF12, ADNP, TARDBP, ZNF541,
RIF1, BAHCC1, RAD50, FERMT3, YBX1, LOX, EEF1D, KIF12, JUN, POP4, CHCHD3, TNRC6B, RPL27, H3-3A, TP53, SAMD9L, ATP5PO, RARS1, TUBB2A, EHHADH, KLF10, RPL24, MAP3K5, PPA2, RPL35,
TNRC6A, PHF20, CYP2U1, SDHA, HNF4A, MAP3K7, MATN4, HSPA5, POLR1E, RPRD2, EPC1, BPTF, LCN12, SEC11C, MRTFA, DCP2, FRMD6, AGO4, FOSL2, RALGAPA1, MUC3A, ACTC1, HSPA1B, H2AC4, CNOT11,
AIFM2, ZC3H7B, TSN, MZT2B, BUB1, ARG1, INSM1, BRD10, RPP30, ZZEF1, ARFGAP1, TAF2, SSR1, MCM4, RPS26, SHE, TRABD2A, CKAP4, PALD1, SETX, CBFB, CSF1, TBL2, MAGEB10, STK38,
IGF2BP3, CFL1, FRMPD4, DACT1, MUC5AC, NONO, TRAK1, SMARCA5, ATP5F1C, TRPM1, CEP55, FASTKD1, MAST4, ACACB, SIPA1L3, ERBIN, CDC26, TUFM, CALM1, CTPS1, FOXP1, CCT5, DYNC1LI1, AGPAT1, LRRK2,
HSPA9, DENND3, CFAP91, CSMD2, VGF, ANLN, DDOST, PRMT5, CDC42EP1, RNF130, ADAMTS20, RBM10, ELFN1, MYH9, RFC4, OPA1, PRG4, MTRF1, RPS25, AP4B1, AGO2, SDF4, LMNA, DHX58, ACTG1,
PTGES3, FZD10, AFAP1, DPM1, EEF1A1, CHAF1B, DNAJA2, CDKN2C, PKM, RUVBL2, AGO3, CDK5RAP2, PSMC1, PPP2R3B, SMC4, ZNF740, RNF2, TUBA1A, SUCLG2, MRPL14, SLC25A22, NABP2, YAF2, TMPRSS11A, SH3BP4,
LRP1B, AJAP1, TNR, SUN2, IL1B, ATM, EEF1G, TXN, RPL13, RCN1, TFAM, MYO18A, SGO2, CDV3, ETV3, PRKAR1B, H2BC14, NPR1, NRDC, LGALS7B, CEP170, RPS21, ATAD3B, ERP44, SNRPD2,
DUSP15, POLR3A, RPS3A, ZBTB18, KIAA0319, RBM39, RPS18, IGF2BP1, USP10, KCNG3, MYCBP, YWHAG, DIRAS2, MYC, PML, JAK1, ALPK3, PFDN2, PDHA2, OTUD4, HSPA8, GALK1, CAMK2D, PLOD2, CDIPT,
NRF1, CACNA1G, AHNAK, MCTP2, NAV3, TKT, PRRC2A, HOXA10, USP48, DYNLRB1, MED12L, ERC1, TNPO1, RAB11FIP5, NUP93, RPS16, UBA52, CALCOCO2, MAP3K1, FAM117B, GSK3B, BICRA, ZC3H18, SNX19, LBX2,
RAG1, LIMS1, LGALS1, PHF6, CENPV, DIP2B, P3H1, C4A, RPS10P5, MFHAS1, CYC1, KIF20B, RPL11, NPC1L1, SYNE1, RPL38, PRPF6, PLA2G4A, CALD1, TPH1, BRWD1, MIB1, UQCRFS1, POLG, RPS27L,
DDX47, SUCLA2, TEX2, PREX2, CTBP1, MAGI1, YWHAQ, PSPC1, PTS, KMT2A, NOS2, RPS5, RRM1, SPTAN1, PADI2, CLSTN1, HSPB1, CLEC11A, SSBP1, ACTB, DDX24, ADRM1, CTR9, WDR77, GABRR1,
GFPT1, KARS1, RBFOX2, MIDEAS, RPL12, APP, PDLIM7, TNFRSF18, UBA1, ITGAL, SLC25A1, RPS12, RPL8, SMC6, KALRN, MAP7D1, UBTF, PSMD2, GEMIN5, NOMO2, ANXA2, H2AZ1, HIRA, EMD, SBNO2,
PHB2, TENM2, HSP90AA1, FOXC2, NDUFS2, MYO1D, CAVIN1, FBXO6, NUP98, TUBB4A, WDFY3, SDF2L1, MCF2L2, PSMA3, SH3RF1, GANAB, FANCM, ARID4B, CDYL, PRKAB1, SLC25A13, SLC25A10, PDLIM4, PLEKHH1, POLDIP3,
EP400, CCM2L, GPR158, PITX2, SPATA31H1, TUBB4B, ZNF354B, CYBA, PDS5B, SHANK2, HNRNPC, TRIM21, EXOSC1, RPL27A, IMMT, DNAJA1, RBFA, RBMS2, CTNND1, SNRPF, SPIN1, LUZP1, SLC25A5
